microRNA set: GCCUUCC
Species: Mus musculus
Database: miEAA, miRBase Seed family mature

microRNAs (1):
mmu-miR-6909-3p
